Organism: Homo sapiens
Source: Harmonizome dataset PANTHER Pathways
Set type: pathway
Association: protein-pathway associations from curated pathways
Measurement: association by literature curation

Genes (158):
ITGB8, ARF6, CRKL, PARVB, RND3, COL5A2, RAP2C, ELMO1, ITGAL, ITGA1, ACTG1, COL4A2, LAMB2, ITGA11, ITGA10, HRAS, COL4A6, COL9A3, ACTN2, RAP1B, CAV1, ITGB3, MAPK3, RHOA, COL20A1,
NTN4, ITGA6, LAMA5, ARPC1B, FLNA, PTPN12, PIK3CA, ASAP1, RAP2A, COL9A2, ACTN4, MAPK6, COL2A1, COL1A1, CRK, RAF1, ITGA2, COL6A2, COL3A1, ARHGAP26, PIK3C3, ARPC5L, PIK3R3, LAMC3, COL14A1,
VASP, SHC1, ARPC1A, ARF1, BRAF, ITGA9, ARPC5, RAC1, LIMS1, COL13A1, COL1A2, LAMA2, ITGBL1, PTK2B, COL4A5, COL16A1, ILK, ITGAD, MAP2K2, SOS2, COL15A1, VCL, ITGA8, ITGB6, ITGB5,
TLN1, MAP2K1, COL6A3, RAP2B, FN1, PIK3CD, ITGA4, LAMC2, ITGA2B, LAMA1, NRAS, PXN, PIK3CB, PIK3C2A, PIK3C2B, PTK2, COL4A4, COL11A2, COL27A1, COL4A3, ITGB4, LAMC1, FYN, SOS1, ARPC3,
ACTN1, MAPK10, MAPK9, LAMB4, MAPK8, PIK3CG, COL5A1, LAMB3, BCAR1, ITGA7, ITGAE, ITGAX, COL8A2, COL11A1, COL9A1, ARHGAP10, ITGB2, RND2, ARAF, FLNB, RRAS, COL6A1, ACTBL2, RAP1A, RAC2,
LAMA4, PARVA, LIMS2, CDC42, CSK, ITGAM, ELMO2, COL12A1, PIK3R1, MAP2K3, ACTB, ITGA5, COL5A3, RHOC, RND1, COL17A1, ARL1, ITGB7, DOCK1, PIK3R2, ARPC2, ITGB1, COL10A1, RAPGEF1, COL4A1,
ITGAV, SRC, MAP2K4, RHOB, ITGA3, LAMB1, LAMA3, COL8A1

Gene list: Integrin signalling pathway
Link: http://www.pantherdb.org/pathway/pathDetail.do?clsAccession=P00034
